# normal cellular coenzyme Q10 level

Organism: Schizosaccharomyces pombe
Source: PomBase single-locus phenotype annotations

A cell phenotype observed in the vegetative growth phase of the life cycle in which the amount of coenzyme Q10 measured in a cell is normal (i.e. indistinguishable from wild type).

Genes whose perturbation gives this phenotype (5):
- coq10 (ubiquinone-binding protein Coq10): coq10delta (deletion, Substance quantification) PMID:24870957; coq10delta (deletion, Substance quantification) PMID:19120452
- coq3 (hexaprenyldihydroxybenzoate methyltransferase Coq3): coq3+ (wild_type, Overexpression, Substance quantification) PMID:25647499
- erg8 (phosphomevalonate kinase): erg8+ (wild_type, Overexpression, Substance quantification) PMID:25647499
- mvd1 (diphosphomevalonate decarboxylase): mvd1+ (wild_type, Overexpression, Substance quantification) PMID:25647499
- rst2 (DNA-binding transcription factor, glucose starvation sensing, Rst2): rst2delta (deletion, Substance quantification) PMID:31030285

Identifier: FYPO:0003374
Synonyms: normal cellular coenzyme Q10 level during vegetative growth
Parent terms: is a normal level of substance in cell during vegetative growth
